immunodeficiency 133
Caenorhabditis elegans, Alliance of Genome Resources disease annotations

A primary immunodeficiency disease that is characterized immunodeficiency manifest as combined immunodeficiency (CID) or common variable immunodeficiency (CVID) and features of ectodermal dysplasia, notably dysmorphic conical incisors and sparse hair, and that has material basis in heterozygous mutation in the ITPR3 gene on chromosome 6p21.

Identifier: DOID:0061096
Synonyms: IMD133; Immunodeficiency 133 with autoimmunity and autoinflammation; immunodeficiency 133 with ectodermal dysplasia with or without peripheral neuropathy
Parent terms: is a autosomal dominant disease; is a primary immunodeficiency disease
Evidence codes: IEA electronic annotation

Associated genes (1):
- itr-1 (Inositol 1,4,5-trisphosphate receptor itr-1): implicated via orthology, IEA based on ITPR3 (Hsa)
